GO term: peptidyl-tRNA hydrolase activity
Species: Aspergillus nidulans FGSC A4
Database: Gene Ontology annotations
Description: Catalysis of the reaction: an N-acyl-L-alpha-aminoacyl-tRNA + H2O = an N-acyl-L-amino acid + a tRNA + H+.
Identifier: GO:0004045
Synonyms: aminoacyl-tRNA hydrolase reaction
Parent terms: is a carboxylic ester hydrolase activity; is a catalytic activity, acting on a tRNA
Aspect: molecular function
Evidence codes: IBA biological aspect of ancestor; IEA electronic annotation

Genes annotated directly (3):
- ANIA_08832 (aminoacyl-tRNA hydrolase): enables, IBA; IEA
- ANIA_08853 (translation termination factor snpA): enables, IEA
- ANIA_10249 (aminoacyl-tRNA hydrolase PTH2): enables, IBA; IEA
